Organism: Homo sapiens
Source: Harmonizome dataset HMDB Metabolites of Enzymes
Set type: metabolite
Association: protein-metabolite associations by manual literature curation
Measurement: association by literature curation

Genes (39):
FNBP1, SMPD3, ATRX, SCARB1, PRKCA, JMJD6, ANXA9, SCIN, FNBP1L, DGKD, DGKA, SERINC5, CXCL16, PLSCR3, SERINC4, DGKG, MOGAT2, TRIP10, CAVIN3, PLA2G10, PLCD3, INPPL1, CAVIN2, MFGE8, CPNE6,
PISD, PIK3C2A, SMPD4, PLSCR2, PLA1A, PLSCR5, PTDSS1, PLSCR1, CPNE1, PLSCR4, ATP8A1, SERINC1, PTDSS2, DGKB

Gene set: PS(18:3(9Z,12Z,15Z)/18:2(9Z,12Z))
Link: http://www.hmdb.ca/metabolites/HMDB12413
